Organism: Homo sapiens
Source: Gene Ontology annotations
Aspect: biological process
Evidence codes: IDA direct assay

Genes annotated directly (1):
- PLPP6 (phospholipid phosphatase 6): involved in, IDA PMID:20110354

GO term: geranylgeranyl diphosphate catabolic process
The chemical reactions and pathways resulting in the breakdown of geranylgeranyl diphosphate.
Identifier: GO:1902247
Synonyms: geranylgeranyl diphosphate breakdown; geranylgeranyl diphosphate catabolism; geranylgeranyl diphosphate degradation
Parent terms: is a phospholipid catabolic process; is a terpenoid catabolic process; is a geranylgeranyl diphosphate metabolic process
